Hirudo nipponia: curated Gene Ontology annotations
Source: UniProt-GOA
Evidence codes: IDA direct assay

hyaluronoglucuronidase activity (molecular function, GO:0033906)
- X4Y2L4 (Hyaluronoglucuronidase): enables, IDA PMID:24667183

hyaluronan catabolic process (biological process, GO:0030214)
- X4Y2L4: involved in, IDA PMID:24667183
